GO term: ubiquitin-dependent glycoprotein ERAD pathway
Species: Sus scrofa
Database: Gene Ontology annotations
Description: An ERAD pathway whereby endoplasmic reticulum (ER)-resident glycoproteins are targeted for degradation. Includes differential processing of the glycoprotein sugar chains, retrotranslocation to the cytosol and degradation by the ubiquitin-proteasome pathway. A glycoprotein is a compound in which a carbohydrate component is covalently bound to a protein component.
Identifier: GO:0097466
Synonyms: ER-associated glycoprotein degradation; glycoprotein ERAD; gpERAD
Parent terms: is a glycoprotein catabolic process; is a ERAD pathway; is a response to glycoprotein
Aspect: biological process
Evidence codes: IBA biological aspect of ancestor

Genes annotated directly (2):
- EDEM2 (ER degradation enhancing alpha-mannosidase like protein 2): involved in, IBA
- EDEM3 (ER degradation enhancing alpha-mannosidase like protein 3): involved in, IBA
